Gene list: nadp
Species: Homo sapiens
Database: Harmonizome dataset GeneRIF Biological Term Annotations
Set type: biological term
Association: gene-biological term associations from literature-supported statements describing functions of genes
Measurement: association by literature curation

Genes (15):
- G6PD (glucose-6-phosphate dehydrogenase)
- AKR1C3 (aldo-keto reductase family 1 member C3)
- NSDHL (NAD(P) dependent 3-beta-hydroxysteroid dehydrogenase NSDHL)
- NOS1 (nitric oxide synthase 1)
- SHC1 (SHC adaptor protein 1)
- ALDH2 (aldehyde dehydrogenase 2 family member)
- AKR1B1 (aldo-keto reductase family 1 member B)
- WWOX (WW domain containing oxidoreductase)
- ALDH1B1 (aldehyde dehydrogenase 1 family member B1)
- AKR1B10 (aldo-keto reductase family 1 member B10)
- NADK2 (NAD kinase 2, mitochondrial)
- ALDH1A1 (aldehyde dehydrogenase 1 family member A1)
- MTHFD2 (methylenetetrahydrofolate dehydrogenase (NADP+ dependent) 2, methenyltetrahydrofolate cyclohydrolase)
- DHFR (dihydrofolate reductase)
- TXNRD1 (thioredoxin reductase 1)
